PD086203
Homo sapiens, Probes & Drugs

Targets (13):
- ADRA1A (adrenoceptor alpha 1A): biochemical pActivity 5.31
- ADRA1B (adrenoceptor alpha 1B): biochemical pActivity 5.31
- ADRA1D (adrenoceptor alpha 1D): biochemical pActivity 5.31
- CACNA1C (calcium voltage-gated channel subunit alpha1 C): biochemical pActivity 5.77
- CACNA1D (calcium voltage-gated channel subunit alpha1 D): biochemical pActivity 5.77
- CACNA1F (calcium voltage-gated channel subunit alpha1 F): biochemical pActivity 5.77
- CACNA1S (calcium voltage-gated channel subunit alpha1 S): biochemical pActivity 5.77
- CHRM1 (cholinergic receptor muscarinic 1): biochemical pActivity 6.25
- HTR7 (5-hydroxytryptamine receptor 7): biochemical pActivity 6.18
- OPRD1 (opioid receptor delta 1): biochemical pActivity 6.93
- OPRK1 (opioid receptor kappa 1): biochemical pActivity 8.54
- OPRL1 (opioid related nociceptin receptor 1): biochemical pActivity 6.55
- OPRM1 (opioid receptor mu 1): biochemical pActivity 8.62
